Relations of Homo sapiens EIF4G2 in MSigDB transcription factor motif sets, through Pathway Commons

EIF4G2 has its expression controlled by CUX1; FOXO4; GTF3A; HNF1A; HOXA4; HSF1; HSF2; LEF1; MAZ; MTF1; MYB; MYOD1; MYOG; NF1; NHLH1; NR3C1; PAX4; PAX5; REPIN1; SMAD1; SP1; SPZ1; SREBF1; SRY; TCF3.
EIF4G2 has its expression controlled by TP53; UBP1; VDR; YY1.